Organism: Homo sapiens
Source: Gene Ontology annotations
Aspect: biological process
Evidence codes: IDA direct assay; IEA electronic annotation; IMP mutant phenotype; ISS sequence or structural similarity; NAS non-traceable author statement; TAS traceable author statement

Genes annotated directly (11):
- BRF1: involved in, TAS PMID:7624363
- SIRT7 (sirtuin 7): involved in, IMP (happens during exit from mitosis) PMID:19174463
- ANG (angiogenin): involved in, IMP PMID:15735021; IDA PMID:27518564; IDA (occurs in nucleolus) PMID:29100074; IDA PMID:32510170
- MARS1 (methionyl-tRNA synthetase 1): involved in, IMP PMID:10791971
- GTF3C1: involved in, TAS PMID:8164661
- CAVIN1 (caveolae associated protein 1): involved in, ISS; IEA
- SPIN1 (spindlin 1): involved in, IDA PMID:21960006
- POLR1G (RNA polymerase I subunit G): involved in, TAS PMID:9426281; IEA
- TOP1 (DNA topoisomerase I): involved in, IEA
- NIFK (nucleolar protein interacting with the FHA domain of MKI67): involved in, NAS PMID:11342549
- GTF3A: involved in, TAS PMID:8063702

Further genes annotated to more specific terms (19):
- GTF3C2
- GTF3C3
- GTF3C4
- GTF3C5
- GTF3C6
- POLR1A (RNA polymerase I subunit A)
- POLR1B (RNA polymerase I subunit B)
- POLR1C (RNA polymerase I and III subunit C)
- POLR1D (RNA polymerase I and III subunit D)
- POLR1E (RNA polymerase I subunit E)
- POLR1F (RNA polymerase I subunit F)
- POLR1H (RNA polymerase I subunit H)
- POLR2E (RNA polymerase II, I and III subunit E)
- POLR2F (RNA polymerase II, I and III subunit F)
- POLR2H (RNA polymerase II, I and III subunit H)
- POLR2K (RNA polymerase II, I and III subunit K)
- POLR2L (RNA polymerase II, I and III subunit L)
- TAF1B (TATA-box binding protein associated factor, RNA polymerase I subunit B)
- TCOF1 (treacle ribosome biogenesis factor 1)

GO term: rRNA transcription
The synthesis of ribosomal RNA (rRNA), any RNA that forms part of the ribosomal structure, from a DNA template.
Identifier: GO:0009303
Parent terms: is a DNA-templated transcription; is a rRNA metabolic process
Child terms with annotated genes: nucleolar large rRNA transcription by RNA polymerase I (15); 5S class rRNA transcription by RNA polymerase III (6)
